# peroxisome biogenesis disorder 9B

Organism: Homo sapiens
Source: Rat Genome Database disease ontology annotations
Evidence codes: IAGP association of genotype and phenotype

A peroxisomal biogenesis disorder that is characterized by the overlapping phenotypes of neonatal adrenoleukodystrophy and infantile Refsum disease and that has material basis in homozygous or compound heterozygous mutation in the PEX7 gene on chromosome 6q23.

Genes annotated directly (1):
- PEX7 (peroxisomal biogenesis factor 7): IAGP from ClinVar; IAGP from OMIM; IAGP from ClinVar PMID:10083738; 5 more

Identifier: DOID:0081438
Synonyms: Adult Refsum Disease, 2; PBD9B; Peroxisome biogenesis disorder, complementation group 9; Peroxisome biogenesis disorder, PEX7-related, atypical
Parent terms: is a autosomal recessive disease; is a peroxisomal biogenesis disorder; is a Refsum disease
